GO term: response to radiation
Species: Mus musculus
Database: Gene Ontology annotations
Description: Any process that results in a change in state or activity of a cell or an organism (in terms of movement, secretion, enzyme production, gene expression, etc.) as a result of an electromagnetic radiation stimulus. Electromagnetic radiation is a propagating wave in space with electric and magnetic components. These components oscillate at right angles to each other and to the direction of propagation.
Identifier: GO:0009314
Synonyms: response to electromagnetic radiation stimulus; response to radiation stimulus
Parent terms: is a response to abiotic stimulus
Child terms with annotated genes: response to light stimulus (363); response to ionizing radiation (150); cellular response to radiation (184)
Aspect: biological process
Further genes annotated only to more specific terms: 469
Evidence codes: IBA biological aspect of ancestor; IDA direct assay; IEA electronic annotation; IMP mutant phenotype; ISO sequence orthology; ISS sequence or structural similarity

Genes annotated directly (17):
- Bcl2l1 (BCL2-like 1): acts upstream of or within, IMP PMID:14517295
- Cdc25a (cell division cycle 25A): involved in, ISS; IEA; ISO
- Col3a1 (collagen, type III, alpha 1): involved in, IEA; ISO
- Fancg (Fanconi anemia, complementation group G): acts upstream of or within, IMP PMID:11719385
- Hus1 (HUS1 checkpoint clamp component): involved in, IEA
- Itgb1 (integrin beta 1 (fibronectin receptor beta)): involved in, IEA
- Kit (Kit proto-oncogene receptor tyrosine kinase): acts upstream of or within, IMP PMID:12833143
- Krt14 (keratin 14): acts upstream of or within, IDA PMID:30305288
- Mbd4 (methyl-CpG binding domain protein 4): acts upstream of or within, IMP PMID:14562041
- Myc (Myc proto-oncogene, bHLH transcription factor): acts upstream of or within, IDA PMID:14517295; IMP PMID:14517295
- Ogg1 (8-oxoguanine DNA-glycosylase 1): involved in, ISS; IEA; ISO
- Plk3 (polo like kinase 3): involved in, ISS; ISO
- Polh (polymerase (DNA directed), eta (RAD 30 related)): involved in, IBA
- Rnf168 (ring finger protein 168): involved in, IEA
- Smc1a (structural maintenance of chromosomes 1A): involved in, ISS; IEA
- Snai2 (snail family zinc finger 2): acts upstream of or within, IDA PMID:12833143; IMP PMID:12833143
- Txn1 (thioredoxin 1): involved in, ISS; ISO
